# phagosome maturation (GO:0090382)

Organism: Caenorhabditis elegans
Source: WormEnrichr library GO Biological Process GeneRIF Predicted zscore
Set type: genes predicted for the term from their co-expression with genes already linked to it

Genes (200):
oma-2, wnk-1, ztf-8, C04B4.2, let-526, lst-6, R04D3.3, sel-5, unc-71, tbc-20, unc-40, zyg-11, R10E4.11, sumv-1, mask-1, F45F2.10, pqn-20, pos-1, tres-1, hxk-1, gldi-3, hrpu-1, ccz-1, F48A11.4, sqv-5,
rcor-1, trpp-9, T28B11.1, K09E3.7, F58G1.2, zfp-1, csk-1, rig-4, nhr-243, pod-1, Y50D7A.8, daf-18, allo-1, R11D1.1, osta-3, cbpl-1, pis-1, rict-1, spk-1, cdk-12, F41H10.3, spn-4, C01F1.6, K03H1.11, ppm-1.A,
cbd-1, xpo-1, C50B6.3, M03C11.3, pup-2, supr-1, gras-1, suco-1, nhl-2, haps-1, mig-38, tbc-1, gldi-2, nyn-2, npp-7, prom-1, cfp-1, C50F2.2, F55A12.5, fem-2, btbd-10, kin-4, mtm-3, mex-6, picc-1,
pqn-59, pie-1, scrm-1, npp-14, T23B12.6, hmp-2, egg-3, slfl-5, fnip-2, bath-40, maco-1, ZK688.5, vps-32.1, mbk-2, meg-1, par-3, ipla-6, zer-1, rlbp-1, R10H10.7, puf-5, unc-34, nfx-1, lem-3, skn-1,
nish-1, lmbr-1, sur-2, abi-1, egl-27, ing-3, F33G12.3, mex-5, M01B12.4, lat-1, phac-1, F53C11.5, lst-4, C16C8.12, lin-36, dhhc-8, zipt-11, T19B4.5, W06B4.1, W04A8.6, gld-3, fsn-1, jmjd-2, daf-2, F56C9.10,
lip-1, pho-5, scav-2, ppm-1.D, clk-2, glp-1, aka-1, F58B3.6, let-711, rin-1, vab-1, fzr-1, K10C3.4, let-765, sinh-1, nhr-20, ipla-2, fcho-1, ippk-1, lin-45, nte-1, C09H10.5, C50E3.5, aap-1, C32D5.10,
crml-1, mre-11, cpt-1, perm-2, T11G6.5, usip-1, C39D10.7, wee-1.3, meg-2, num-1, M04F3.5, B0511.12, Y50D4C.6, cyld-1, apr-1, car-1, F53F8.5, ulp-4, rskn-1, ced-9, mtm-6, D2096.12, tsct-2, wdr-5.3, adm-2,
plin-1, C33A11.2, sup-17, hrdl-1, puf-6, trcs-2, bath-44, zyg-9, C32D5.11, M106.2, F23D12.2, unc-26, ptc-1, F33E11.3, Y34D9A.7, tbx-36, mex-1, dagl-2, ikke-1, dgk-4, him-1, ttc-17, gei-17, hum-1, daz-1
